# PMC5539260 F5

Organism: Homo sapiens
Source: Enrichr library PFOCR Pathways 2023
Set type: genes read from a pathway figure of a published paper
Resource: https://pfocr.wikipathways.org/

Genes (19):
YY1, SYK, AR, RAC1, COPS5, TSPAN7, ARRB2, PAK1, FN1, RPS3, HSP90B1, GRB2, PRRX2, RHOA, SCARA3, LRRK2, STK11, ETS1, PTEN

Study: PMC5539260
